Organism: Mus musculus
Source: miEAA, GO Annotations indirect mature

microRNAs (11):
mmu-miR-1187, mmu-miR-181a-5p, mmu-miR-19b-3p, mmu-miR-301b-3p, mmu-miR-324-3p, mmu-miR-329-3p, mmu-miR-362-3p, mmu-miR-466a-5p, mmu-miR-466e-5p, mmu-miR-466p-5p, mmu-miR-590-3p

microRNA set: bis(5'-adenosyl)-triphosphatase activity (GO:0047710)
